# CDK5 (cyclin dependent kinase 5)

Organism: Homo sapiens
Source: PTMsigDB
Category: kinase substrate sites curated by PhosphoSitePlus

Substrates and sites (97):
- ACSS2 (acyl-CoA synthetase short chain family member 2): S267
- ADD1 (adducin 1): T724
- ADD2 (adducin 2): S604; S617; S701
- AGAP2 (ArfGAP with GTPase domain, ankyrin repeat and PH domain 2): S249; S279
- AMFR (autocrine motility factor receptor): S516
- AMPH (amphiphysin): S285; S272; S276
- APEX1 (apurinic/apyrimidinic endodeoxyribonuclease 1): T233
- APP (amyloid beta precursor protein): T668
- AR (androgen receptor): S310; S83
- ATM (ATM serine/threonine kinase): S794
- AXIN1 (axin 1): T481
- BACE1 (beta-secretase 1): T252
- BAG3 (BAG cochaperone 3): S291
- BIN1 (bridging integrator 1): T348
- CCDC88A (coiled-coil and HOOK domain protein 88A): S1675
- CDK5 (cyclin dependent kinase 5): S47
- CDK5R1 (cyclin dependent kinase 5 regulatory subunit 1): T138; S8
- CLASP2 (cytoplasmic linker associated protein 2): S541
- CLOCK (clock circadian regulator): T451; T461
- CRMP1 (collapsin response mediator protein 1): T509; S522
- CTNNB1 (catenin beta 1): S246; S191
- DBN1 (drebrin 1): S142; S142; S342
- DCX (doublecortin): S28
- DDHD1 (DDHD domain containing 1): S11; S727
- DLC1 (DLC1 Rho GTPase activating protein): S642; S946; S557; S859
- DNM1 (dynamin 1): T780
- DNM1L (dynamin 1L): S616
- DNMT1 (DNA methyltransferase 1): S154
- DPYSL2 (dihydropyrimidinase like 2): S522
- DPYSL3 (dihydropyrimidinase like 3): S522
- DRD2 (dopamine receptor D2): S321
- EFHD2 (EF-hand domain family member D2): S74
- ELAVL1 (ELAV like RNA binding protein 1): S202
- EPRS1 (glutamyl-prolyl-tRNA synthetase 1): S886; S999
- FBXO22 (F-box protein 22): S162; S160
- FOXO1 (forkhead box O1): S249
- FZR1 (fizzy and cell division cycle 20 related 1): S163; T121; S40
- HDAC5 (histone deacetylase 5): S279
- HIF1A (hypoxia inducible factor 1 subunit alpha): S687
- HTR1A (5-hydroxytryptamine receptor 1A): T314
- HTR6 (5-hydroxytryptamine receptor 6): S350
- HTRA2 (HtrA serine peptidase 2): S400
- HTT (huntingtin): S432; S1179; S1199
- KCNAB2 (potassium voltage-gated channel subfamily A regulatory beta subunit 2): S31
- KCNQ2 (potassium voltage-gated channel subfamily Q member 2): S446; S427
- KDR (kinase insert domain receptor): S229
- LMNA (lamin A/C): S392
- LMTK2 (lemur tail kinase 2): S1450
- LRRK2 (leucine rich repeat kinase 2): S1627
- MAP2K1 (mitogen-activated protein kinase kinase 1): T292
- MAPT (microtubule associated protein tau): T231; S199; S396; S404; S262; T153; S409; S202; T217; S214; T181; T212; T205; S422; S235
- MCL1 (MCL1 apoptosis regulator, BCL2 family member): T92
- MEF2A (myocyte enhancer factor 2A): S408
- MEF2D (myocyte enhancer factor 2D): S444
- MYC (MYC proto-oncogene, bHLH transcription factor): S62
- NDE1 (nudE neurodevelopment protein 1): T191
- NEFL (neurofilament light chain): T21
- NFAT5 (nuclear factor of activated T cells 5): T135
- NFE2L2 (NFE2 like bZIP transcription factor 2): T395; S433; T439
- NOS3 (nitric oxide synthase 3): S114
- NP_001184222: S27; S627
- NR3C1 (nuclear receptor subfamily 3 group C member 1): S226; S203; S211
- PARP1 (poly(ADP-ribose) polymerase 1): S786; S782; S785
- PEBP1 (phosphatidylethanolamine binding protein 1): T42
- PHACTR3 (phosphatase and actin regulator 3): S318
- PIK3C3 (phosphatidylinositol 3-kinase catalytic subunit type 3): T668; T159
- PIP5K1C (phosphatidylinositol-4-phosphate 5-kinase type 1 gamma): S650; S453
- PKM (pyruvate kinase M1/2): S37
- PLD2 (phospholipase D2): S134
- PMAIP1 (phorbol-12-myristate-13-acetate-induced protein 1): S13
- PPARG (peroxisome proliferator activated receptor gamma): S273
- PPFIA1 (PPFI scaffold protein A1): T701
- PPP1CA (protein phosphatase 1 catalytic subunit alpha): T320
- PPP1R2 (protein phosphatase 1 regulatory inhibitor subunit 2): T73
- PRKN (parkin RBR E3 ubiquitin protein ligase): S131
- PRNP (prion protein (Kanno blood group)): S43
- PSEN1 (presenilin 1): T354
- PTK2 (protein tyrosine kinase 2): S910
- PXN (paxillin): S85; S244
- RB1 (RB transcriptional corepressor 1): S795; S807; S811
- RPA2 (replication protein A2): S29; S33; S23
- RPS6KB1 (ribosomal protein S6 kinase B1): S411; S429; S424
- SEPTIN5 (septin 5): S17
- SRC (SRC proto-oncogene, non-receptor tyrosine kinase): S75
- STAT3 (signal transducer and activator of transcription 3): S727
- STMN3 (stathmin 3): S68; S73
- STXBP2 (syntaxin binding protein 2): T572
- TLN1 (talin 1): S425
- TP53 (tumor protein p53): S46; S33; S20; S15
- TPPP (tubulin polymerization promoting protein): S18; S160; T14
- TPX2 (TPX2 microtubule nucleation factor): S486
- TRIM59 (tripartite motif containing 59): S308
- TRPC6 (transient receptor potential cation channel subfamily C member 6): S14
- USF2 (upstream transcription factor 2, c-fos interacting): S155; S222
- VIM (vimentin): S56
- VRK3 (VRK serine/threonine kinase 3): S108
- XDH (xanthine dehydrogenase): T222
